Organism: Mus musculus
Source: Alliance of Genome Resources disease annotations
Evidence codes: IEA electronic annotation

Associated genes (1):
- Cryab (crystallin, alpha B): implicated via orthology, IEA based on CRYAB (Hsa)

Disease: dilated cardiomyopathy 1II
A dilated cardiomyopathy that has material basis in mutation in the CRYAB gene on chromosome 11q23.
Identifier: DOID:0110450
Synonyms: CMD1II
Parent terms: is a autosomal dominant disease; is a dilated cardiomyopathy
